ZNF569 (zinc finger protein 569)
Homo sapiens, ChEA3 tissue library, lung

Content: genes co-expressed with the factor in samples of this tissue

Co-expressed genes (300):
DBF4 HSPA14 PRIM1 HNRNPC SHQ1 COX10 TRIM37 ERICH6 RAD54B SNRNP40 NUP88 MSH2 RFC5 RAD51AP1 NOL10 MCM10 BUB1 RNGTT MNAT1 MELK SUV39H2 PCGF6 TGS1 ERCC6L POLR2D
GPATCH3 AC092835.2 OTUD6B CCDC138 WRAP53 ZBED8L CDCA2 POLR2B GLMN RAD18 EXOSC3 ZCCHC18 UBE2T TAF5 TRMT10C PRIM2 UTP15 CCDC77 DDX20 C5orf34 VRK1 FANCB LRRC40 CENPN ERI1
PPAT PMS2 ZC3HC1 PRPF18 RP11-145E5.5 C2orf69 SPDL1 SASS6 EXOSC10 BLM DDN TUBA1B KPNA2 CEP128 RBM19 EED HELLS ZNF30 POLR1E HJURP PRPF40A ARMH4 NOL11 SLC4A7 CHCHD3
PSMD1 RIOK1 FBXO5 KRR1 LRIF1 OIP5 CKAP2 YEATS4 RFC3 ALKBH1 CIP2A RXYLT1 BCCIP RRP9 FAM216A PARPBP WRN CDCA3 SMC3 THUMPD2 CKS1B DDX27 PUS7 GPR19 GLUD1P3
NCAPG AATF TBC1D31 POLR1B ODF2 DHX37 KIF20B EXOSC9 CLSPN CARNMT1 WDR62 PSMD14 TROAP ZCCHC7 HENMT1 UTP18 MATN1 MRPL19 DDX31 RMND1 PAXX OBI1 INTS13 ACTR5 KNL1
LDHB MRPS30 ZNF786 RBL1 CPNE1 USP39 ZFR CROCCP2 RIOX1 REXO4 PDSS1 ZNF586 ZNF420 WDHD1 TAF2 NPHP3-ACAD11 ALG6 MRPL39 CNOT10 AURKB ZNF184 DNAAF2 TEX10 EDRF1 FAM86C1P
NUP43 EMG1 TMEM209 ZW10 RPS6KB2 MBLAC1 RLIG1 NUSAP1 EEF1AKMT2 MSH6 NOP58 FIGNL2 MICB FANCA SRBD1 RRP7BP CKAP2L SACK1D GBX2 BORA ZNF845 CASP8AP2 NUP35 TAF1B RP5-862P8.3
NPM1 H2AC10P TPX2 CCDC142 POLQ MAMSTR PRKDC HLTF LRPPRC RBM15 EMC9 AC006486.9 ARIH2 PTCD3 TOE1 RRM2 BRME1 H2BC13 ALG8 NOP2 BUB3 CDCA8 AC005307.3 FANCG CLNS1A
CLPB LIN9 H4C3 CSE1L CCT4 EXO1 PPAN DUSP11 NUF2 NUP54 KIF18A DAP3 RTTN WDR76 NDUFAF7 RPP38 NUP107 GAPDH HNRNPLL CTPS1 POLE2 PPP1CA MYBL1 DNAJC9 GPHN
PRPSAP2 ANKRD39 DLGAP5 SRPK1 EZH2 FIP1L1 ZNF79 WDR70 NRG2 AC145212.1 RP11-474G23.1 ATAD2 PIBF1 NCAPH NUP155 NIF3L1 CGAS STRIP1 DENR DCAF1 KIF22 MLH1 ATXN7L2 RAD54L SNRNP27
GEMIN5 NCAPD3 AURKA POLR3F SART3 PHF20 DOHH RBFA MPHOSPH10 BMS1 BUB1B CDCA7 HSF2 ZBTB32 LARS2 COPS3 NCAPG2 RPA2 FAM117A MED21 CDC6 CENPO DTL SLC71A3P KIF4B
NUDCD1 RNF34 GCFC2 VCP DHX57 TDP1 C2orf42 KIFC1 ADGRF3 KIF23 RUVBL1 PPIH NEMP1 INTS9 METTL17 MTFR2 CCDC137 DEPDC1B ANP32E TMEM102 DDX12P POLA1 TRMT11 BOLA2P1 FLAD1
